Organism: Drosophila melanogaster
Source: Gene Ontology annotations
Aspect: cellular component
Evidence codes: IBA biological aspect of ancestor; IDA direct assay; IEA electronic annotation; IPI physical interaction; ISS sequence or structural similarity

Genes annotated directly (14):
- CG17760 (uncharacterized protein): part of, IBA; IEA
- Gbeta13F (G protein beta subunit 13F): part of, IDA PMID:20808795; IBA
- Galphao (G protein alpha subunit o): part of, IDA PMID:20808795; IBA; IEA
- Galphaf (G protein alpha subunit f): part of, IBA
- Ggamma30A (G protein gamma subunit 30A): part of, IPI with Gbeta76C PMID:10608815; IEA; IBA
- CG43324 (uncharacterized protein): part of, IEA
- Gbeta76C (G protein beta subunit 76C): part of, IDA PMID:7982946; IBA
- Galphai (G protein alpha subunit i): part of, IBA
- Galphas (G protein alpha subunit s): part of, IDA PMID:20808795; IBA; IEA
- CG30054 (uncharacterized protein): part of, IBA; IEA
- cta (concertina): part of, ISS; IBA; IEA
- Galphaq (G protein alpha subunit q): part of, IBA; ISS PMID:2123549
- Gbeta5 (G protein beta subunit 5): part of, IBA
- Ggamma1 (G protein gamma subunit 1): part of, IDA PMID:20808795; IEA

GO term: heterotrimeric G-protein complex
Any of a family of heterotrimeric GTP-binding and hydrolyzing proteins; they belong to a superfamily of GTPases that includes monomeric proteins such as EF-Tu and RAS. Heterotrimeric G-proteins consist of three subunits; the alpha subunit contains the guanine nucleotide binding site and possesses GTPase activity; the beta and gamma subunits are tightly associated and function as a beta-gamma heterodimer; extrinsic plasma membrane proteins (cytoplasmic face) that function as a complex to transduce signals from G protein-coupled receptors to an effector protein.
Identifier: GO:0005834
Parent terms: is a plasma membrane protein complex; is a GTPase complex; part of extrinsic component of cytoplasmic side of plasma membrane
